Organism: Homo sapiens
Source: Harmonizome dataset Reactome Pathways 2014
Set type: pathway

Genes (114):
- CREB1 (cAMP responsive element binding protein 1)
- TLR6 (toll like receptor 6)
- SIGIRR (single Ig and TIR domain containing)
- AGER (advanced glycosylation end-product specific receptor)
- MEF2C (myocyte enhancer factor 2C)
- MAPK9 (mitogen-activated protein kinase 9)
- IL6ST (interleukin 6 cytokine family signal transducer)
- RIPK3 (receptor interacting serine/threonine kinase 3)
- S100B (S100 calcium binding protein B)
- CHUK (component of inhibitor of nuclear factor kappa B kinase complex)
- RPS6KA5 (ribosomal protein S6 kinase A5)
- MAP2K7 (mitogen-activated protein kinase kinase 7)
- IL6 (interleukin 6)
- IRAK4 (interleukin 1 receptor associated kinase 4)
- TICAM2 (TIR domain containing adaptor molecule 2)
- MAP2K4 (mitogen-activated protein kinase kinase 4)
- JAK2 (Janus kinase 2)
- JUN (Jun proto-oncogene, AP-1 transcription factor subunit)
- DUSP6 (dual specificity phosphatase 6)
- NOD2 (nucleotide binding oligomerization domain containing 2)
- MAP2K3 (mitogen-activated protein kinase kinase 3)
- UBE2V1 (ubiquitin conjugating enzyme E2 V1)
- SAA1 (serum amyloid A1)
- MAPK3 (mitogen-activated protein kinase 3)
- PPP2R1A (protein phosphatase 2 scaffold subunit Aalpha)
- TLR2 (toll like receptor 2)
- MAP2K6 (mitogen-activated protein kinase kinase 6)
- IRF3 (interferon regulatory factor 3)
- PELI3 (pellino E3 ubiquitin protein ligase family member 3)
- RPS6KA1 (ribosomal protein S6 kinase A1)
- PELI2 (pellino E3 ubiquitin protein ligase family member 2)
- ELK1 (ETS transcription factor ELK1)
- CDK1 (cyclin dependent kinase 1)
- CASP8 (caspase 8)
- HMGB1 (high mobility group box 1)
- LY96 (lymphocyte antigen 96)
- IL6R (interleukin 6 receptor)
- TAB1 (TGF-beta activated kinase 1 (MAP3K7) binding protein 1)
- RPS6KA3 (ribosomal protein S6 kinase A3)
- DUSP3 (dual specificity phosphatase 3)
- IRAK2 (interleukin 1 receptor associated kinase 2)
- MAP3K1 (mitogen-activated protein kinase kinase kinase 1)
- BIRC3 (baculoviral IAP repeat containing 3)
- TAB2 (TGF-beta activated kinase 1 (MAP3K7) binding protein 2)
- TYK2 (tyrosine kinase 2)
- FOS (Fos proto-oncogene, AP-1 transcription factor subunit)
- DUSP7 (dual specificity phosphatase 7)
- MAPKAPK3 (MAPK activated protein kinase 3)
- RELA (RELA proto-oncogene, NF-kB subunit)
- NFKB1 (nuclear factor kappa B subunit 1)
- DHX9 (DExH-box helicase 9)
- RPS27A (ribosomal protein S27a)
- RIPK1 (receptor interacting serine/threonine kinase 1)
- APP (amyloid beta precursor protein)
- MEF2A (myocyte enhancer factor 2A)
- IRAK3 (interleukin 1 receptor associated kinase 3)
- ATF2 (activating transcription factor 2)
- MYD88 (MYD88 innate immune signal transduction adaptor)
- UBA52 (ubiquitin A-52 residue ribosomal protein fusion product 1)
- IKBKG (inhibitor of nuclear factor kappa B kinase regulatory subunit gamma)
- CD14 (CD14 molecule)
- MAPK1 (mitogen-activated protein kinase 1)
- PPP2R5D (protein phosphatase 2 regulatory subunit B'delta)
- NFKBIB (NFKB inhibitor beta)
- TBK1 (TANK binding kinase 1)
- UBE2D1 (ubiquitin conjugating enzyme E2 D1)
- TLR1 (toll like receptor 1)
- SOCS1 (suppressor of cytokine signaling 1)
- MAP2K1 (mitogen-activated protein kinase kinase 1)
- MAPK11 (mitogen-activated protein kinase 11)
- PPP2R1B (protein phosphatase 2 scaffold subunit Abeta)
- JAK1 (Janus kinase 1)
- S100A12 (S100 calcium binding protein A12)
- NOD1 (nucleotide binding oligomerization domain containing 1)
- NFKB2 (nuclear factor kappa B subunit 2)
- NFKBIA (NFKB inhibitor alpha)
- IKBKE (inhibitor of nuclear factor kappa B kinase subunit epsilon)
- SARM1 (sterile alpha and TIR motif containing 1)
- MAP2K2 (mitogen-activated protein kinase kinase 2)
- UBE2N (ubiquitin conjugating enzyme E2 N)
- IRAK1 (interleukin 1 receptor associated kinase 1)
- TANK (TRAF family member associated NFKB activator)
- UBE2D2 (ubiquitin conjugating enzyme E2 D2)
- MAPK7 (mitogen-activated protein kinase 7)
- TRAF3 (TNF receptor associated factor 3)
- MAPKAPK2 (MAPK activated protein kinase 2)
- IKBKB (inhibitor of nuclear factor kappa B kinase subunit beta)
- TRAF6 (TNF receptor associated factor 6)
- TAB3 (TGF-beta activated kinase 1 (MAP3K7) binding protein 3)
- MAP3K7 (mitogen-activated protein kinase kinase kinase 7)
- TIRAP (TIR domain containing adaptor protein)
- CD36 (CD36 molecule (CD36 blood group))
- MAPK8 (mitogen-activated protein kinase 8)
- TICAM1 (TIR domain containing adaptor molecule 1)
- MAPK14 (mitogen-activated protein kinase 14)
- FADD (Fas associated via death domain)
- RPS6KA2 (ribosomal protein S6 kinase A2)
- TLR3 (toll like receptor 3)
- ATF1 (activating transcription factor 1)
- TLR4 (toll like receptor 4)
- RIPK2 (receptor interacting serine/threonine kinase 2)
- IRF7 (interferon regulatory factor 7)
- PTPN11 (protein tyrosine phosphatase non-receptor type 11)
- ECSIT (ECSIT signaling integrator)
- DUSP4 (dual specificity phosphatase 4)
- BTK (Bruton tyrosine kinase)
- UBB (ubiquitin B)
- BIRC2 (baculoviral IAP repeat containing 2)
- UBE2D3 (ubiquitin conjugating enzyme E2 D3)
- UBC (ubiquitin C)
- MAPK10 (mitogen-activated protein kinase 10)
- PELI1 (pellino E3 ubiquitin protein ligase 1)
- PPP2CA (protein phosphatase 2 catalytic subunit alpha)
- PPP2CB (protein phosphatase 2 catalytic subunit beta)

Set: Activated TLR4 signalling
Link: http://www.reactome.org/PathwayBrowser/#/R-HSA-166054
